microRNA set: chr2 38852735 38853918
Species: Mus musculus
Database: miEAA, miRBase Cluster precursor

microRNAs (2):
- mmu-mir-181b-2
- mmu-mir-181a-2
